actin cortical patch localization
Candida albicans SC5314, Gene Ontology annotations

Any process in which actin cortical patches are transported to, or maintained in, a specific location. An actin cortical patch is a discrete actin-containing structure found just beneath the plasma membrane in fungal cells.

Identifier: GO:0051666
Synonyms: actin cortical patch localisation; establishment and maintenance of actin cortical patch localization
Parent terms: is a cellular localization
Aspect: biological process
Evidence codes: IBA biological aspect of ancestor; IEA electronic annotation; IMP mutant phenotype

Genes annotated directly (11):
- BNI1 (formin): acts upstream of or within, IMP PMID:16215178
- BUD2 (Bud2p): acts upstream of or within, IMP PMID:16002653
- CAALFM_C108840WA (uncharacterized protein): acts upstream of or within, IEA | involved in, IBA
- CAALFM_C207640WA (uncharacterized protein): acts upstream of or within, IEA | involved in, IBA
- MYO5 (myosin 5): acts upstream of or within, IMP PMID:15470256 | involved in, IBA
- RSR1 (Ras family GTPase): acts upstream of or within, IMP PMID:16002653
- RVS161 (amphiphysin-like protein): acts upstream of or within, IMP PMID:19596778 | involved in, IBA
- RVS162 (Rvs162p): acts upstream of or within, IEA | involved in, IBA
- RVS167 (amphiphysin): acts upstream of or within, IMP PMID:19596778; IMP PMID:20402797 | involved in, IBA
- SAC6 (fimbrin): acts upstream of or within, IEA
- SLA2 (Sla2p): acts upstream of or within, IMP PMID:19778960

Genes annotated directly: involved in, IBA (4):
MEA1, CAALFM_CR00600CA, CAALFM_C204850CA, CAALFM_C209710CA
